# mitochondrial ribosome binding

Organism: Homo sapiens
Source: miEAA, miRPathDB GO Molecular function mature

microRNAs (1):
hsa-miR-93-3p
